Organism: Mus musculus
Source: miEAA, GO Annotations indirect mature

microRNAs (4):
mmu-miR-1927, mmu-miR-684, mmu-miR-3473c, mmu-miR-3103-3p

microRNA set: MHC class Ib receptor activity (GO:0032394)
